# supramolecular fiber

Organism: Homo sapiens
Source: Harmonizome dataset GO Cellular Component Annotations 2023
Set type: cellular component
Association: gene-cellular component associations from curated gene annotations
Measurement: association by literature curation

Genes (37):
ACTG2, ADAMTS10, ADAMTSL5, CTPS1, CTPS2, EFEMP2, ELN, FBLN1, FBLN5, FBN1, FBN2, LTBP1, LTBP4, MFAP1, MFAP2, MFAP4, MFAP5, MYH1, MYH10, MYH11, MYH13, MYH15, MYH2, MYH3, MYH4,
MYH6, MYH7, MYH7B, MYH8, MYH9, MYO18A, MYO18B, ODAM, SNCA, SSNA1, THSD4, TNK2

Link: http://amigo.geneontology.org/amigo/term/GO:0099512
